Organism: Homo sapiens
Source: ChEA3 tissue library, prostate
Content: genes co-expressed with the factor in samples of this tissue

Co-expressed genes (300):
TAF6L, PTGES2, INTS5, LAGE3, COX8A, USP5, PEX16, DOLPP1, SDHAF1, EIF4H, SCO2, AHCY, IMP3, ENDOG, RMDN3, TMEM250, NR2F6, TRIM28, FBXW9, RPUSD1, RCC1L, ANTKMT, SAPCD2, NDUFV1, HNRNPL,
PDXP, DDX28, DDX49, THEM6, UBL4A, ISOC2, AP1S1, ADCK2, PPFIA3, CKMT1A, ATP5MF-PTCD1, SLC39A3, ZMYND19, BRME1, STK32C, HPS6, SLC25A11, WRAP53, MTFP1, ZNHIT2, PEX5, MRPL12, UNC45A, YARS2, F12,
NDUFS3, REEP4, RPL18A, U2AF2, DDT, OIP5, YDJC, TSFM, OXLD1, EMC6, CDK5, DPP3, BCL2L12, ZNF408, BORCS6, FASTKD4, YIF1B, CLUH, PRR7, NDUFA8, PSMD3, SLC25A5, MRM3, DOLK, FARSA,
MRPS12, RPA1, NHP2, NUBP2, UBE2M, SAC3D1, FKBPL, SLC25A1P5, ECSIT, TIGD3, GCHFR, PMPCA, ACO2, MRPL41, NT5C3B, SSNA1, UBE2S, AIMP2, MCRS1, FAM174C, SMG8, ECHS1, GET3, CDKN2D, CYC1,
THOC3, TTLL12, RUVBL1, TST, RPP25L, SIRT6, GARIN5A, DLL3, ALKBH2, TOR2A, NPM3, ALYREF, HMBS, PES1, MIF, ETV2, CLPP, SLC61A1, ARMC6, KATNB1, PKP3, JPT1, TEDC2, MRPL38, PRDM12,
ATP5F1B, SNRPB, UQCRFS1, DDX39A, GLE1, ERAL1, ABHD8, GID8, CKMT1B, HMCES, RANGAP1, ACTR5, MCM7, TSSC4, PDF, SLC25A10, MRPL4, PIERCE1, COX5A, STUB1, TMEM203, MCAT, ARPC1A, ZNF511, RNASEH2A,
AIFM1, CHCHD2, KCTD5, PFKM, KLHDC3, WNT10B, MDH2, REXO4, GSS, SENP3, NDUFAB1, HACL2, PIH1D1, HSPBP1, MRPL16, C1QBP, CBX3, HDHD5, FAU, RPS2P5, YIF1A, SACK1D, GOT1, MRPS2, POLD2,
SNAPC2, STOML2, NTHL1, UQCRC1, EIF4A1, MRPL17, POLD1, SGTA, TRAP1, PRPS1, EPOP, TIMELESS, POP7, OGDH, SURF1, SHMT1, TUBB4B, TPI1, JAG2, SEPHS1, PCYT2, MEPCE, TIMM44, MCM2, DCUN1D5,
ZNF837, POLE3, FXR2, SLC25A15, TXNL4A, LSM4, C17orf100, HNRNPF, MRPL15, HSD17B10, WDR5, COPS3, ECI1, RPL8, ELAC2, ZNF524, DGCR6L, NELFB, CCNB1, SLC25A1, TMEM147, MPDU1, EIF3K, ALDH18A1, C19orf73,
SNRNP25, PGAM5, FZD9, TMX2, R3HCC1, LYSMD2, ACADS, COASY, AP1M2, ZSWIM3, ABCF3, ABHD16B, DPCD, MRPS34, TALDO1, CRB3, TOMM22, MID1IP1, AFG2B, SLC25A3, SMARCD2, RPS5, NDOR1, TPRN, EIF3B,
UBAC1, REPIN1, CCAR2, TUFM, ENTR1, CTU2, FRAT2, CHTF18, MRPL49, SLC52A2, POLDIP2, HNRNPA0, ATG4D, RPL27, DYNC2I2, ARF5, MESP2, NELFCD, FOXRED1, ZDHHC12, NDUFB7, COQ9, MTCH2, CCT2, EBP,
H2AZ1, MARS2, GCAT, HRAS, DCTPP1, ISL2, PSMC4, THAP11, CPSF4, MTA2, PIMREG, E2F1, MRPL37, GMEB2, TARBP2, PTPA, ELAVL1, GAS2L1, CCNE1, POR, EID2, BLVRB, FPGS, NAP1L4, PAXX

Transcription factor: ESRRA (estrogen related receptor alpha)
